Relations of Homo sapiens ROCK2 in MSigDB transcription factor motif sets, through Pathway Commons

ROCK2 has its expression controlled by ESR1; GTF2A1; GTF2A2; JUN; LEF1; MAZ; NF1; PPARA; SRF; TEAD1; VDR.